# ETFA

Organism: Homo sapiens
Source: miEAA, miRTarBase mature

microRNAs (4):
- hsa-miR-18a-5p
- hsa-let-7b-5p
- hsa-miR-92a-3p
- hsa-miR-25-3p
